# thymidine biosynthetic process

Organism: Canis lupus familiaris
Source: Gene Ontology annotations
Aspect: biological process
Evidence codes: IEA electronic annotation

The chemical reactions and pathways resulting in the formation of thymidine, deoxyribosylthymine thymine 2-deoxyriboside, a deoxynucleoside very widely distributed but occurring almost entirely as phosphoric esters in deoxynucleotides and deoxyribonucleic acid, DNA.

Genes annotated directly (1):
- TK1 (thymidine kinase 1): involved in, IEA

Identifier: GO:0046105
Synonyms: deoxyribosylthymine biosynthesis; deoxyribosylthymine biosynthetic process; thymidine anabolism; thymidine biosynthesis; thymidine formation; thymidine synthesis
Parent terms: is a thymidine metabolic process; is a pyrimidine deoxyribonucleoside biosynthetic process
